Organism: Rattus norvegicus
Source: miEAA, GO Annotations indirect mature

microRNAs (8):
rno-miR-133a-3p, rno-miR-34a-5p, rno-miR-16-5p, rno-miR-1-3p, rno-miR-93-5p, rno-miR-106b-5p, rno-miR-15b-5p, rno-miR-350

microRNA set: glial cell apoptotic process (GO:0034349)
